abdomen
Drosophila melanogaster, FlyBase phenotype annotations (phenotypic class, or the anatomical structure affected)

The most posterior of the three tagma (FBbt:00000002).

Identifier: FBbt:00000020
Parent terms: is a tagma
Child terms with annotated genes: abdominal segment (555); telson (70); embryonic abdomen (178); larval abdomen (300); abdominal nerve (82); adult abdomen (322); pupal abdomen (2); abdominal apodeme (3)
Further genes annotated only to more specific terms: 694

Genes whose perturbation gives this phenotype (65):
- hb (hunchback): hb<hs.PS> PMID:2716822; hb<Δ> PMID:8614464
- Ctr1A (Copper transporter 1A): Ctr1A<25> PMID:17573340
- srp (serpent): srp<01549> (posterior) PMID:8978055
- kni (knirps): kni<1> PMID:2904128; kni<3> PMID:2904128
- prd (paired): prd<wt> PMID:8787742
- sdx (spreadex): sdx<1> (female)
- Cpes (Ceramide phosphoethanolamine synthase): Cpes<KO> (adult stage) PMID:30185559
- sab (straight abdomen): sab<1>
- l(2)01482 (lethal (2) 01482): l(2)01482<01482> (posterior) PMID:8978055
- tta (tetanic): tta<1> PMID:12106145
- scal (scabrous-like): scal<1>
- ar (abdomen rotatum): ar<68i>; ar<1> PMID:17247062
- slm10A (slim at 10A): slm10A<G102>; slm10A<E149>; slm10A<G94>; 2 more
- Eip93F (Ecdysone-induced protein 93F): Eip93F<5> PMID:22308414; Eip93F<6> PMID:22308414
- pk (prickle): pk<pk-sple-14> PMID:10485852; pk<pk-sple-32> PMID:10485852; pk<pk-sple-25> PMID:10485852; 33 more
- IP3K2 (Inositol 1,4,5-triphosphate kinase 2): IP3K2<wy-1>
- RacGAP84C (Rac GTPase activating protein at 84C): RacGAP84C<hs.PG> PMID:9076677
- Vang (Van Gogh): Vang<Tbs42>
- Scoop (Scoop): Scoop<1>
- sc (scute): sc<9>
- Su(z)2 (Suppressor of zeste 2): Su(z)2<hs.PS> PMID:8313990
- Dp (DP transcription factor): Dp<a2> PMID:9271122; Dp<a4> PMID:9271122; Dp<a5> PMID:9271122
- tor (torso): tor<rv66> (posterior) PMID:7833290
- Stumpy (Stumpy): Stumpy<1>
- rk (rickets): rk<cyl>
- Sxl (Sex lethal): Sxl<M12> PMID:10588726
- mle (maleless): mle<1> PMID:9184214
- en (engrailed): en<79.Δ1.5.Tag:HA> (adult stage) PMID:30662949
- rub (rubroad): rub<1>
- wg (wingless): wg<Gla-1> (female)
- PolD3 (DNA polymerase delta subunit 3): PolD3<rd-s> (female)
- mab (malformed abdomen): mab<1> (heat sensitive) PMID:17249041; mab<2> (heat sensitive) PMID:17249041
- osk (oskar): osk<8> (heat sensitive) PMID:2070417; osk<8> (heat sensitive) PMID:1935684; osk<bcd.UTR> PMID:7566149
- wk (weak): wk<1>
- scw (screw): scw<2> PMID:7958918
- wt (welt): wt<1>
- hry (hairy): hry<E40A.VP16.hs> PMID:9003784; hry<G4AD.1-333.hs> PMID:9003784; hry<1-268.hs> PMID:9003784; 4 more
- Kr (Kruppel): Kr<1> PMID:3082519
- mir-965 (mir-965 stem loop): mir-965<KO2> PMID:26226636; mir-965<KO1> PMID:26226636
- mbl (muscleblind): mbl<398> PMID:22479576
- drk (downstream of receptor kinase): drk<10626> (posterior) PMID:8978055
- Sec61beta (Sec61 beta subunit): Sec61β<07214> (germline clone, posterior) PMID:8978055
- hop (hopscotch): hop<Tum> PMID:11504941
- rt (rotated abdomen): rt<1>; rt<W>
- Cyp6t3 (Cytochrome P450 6t3): bb<G5>
- tw (twisted): tw<1>; tw<3>; tw<2>
- nanos (nanos): nanos<18> PMID:1423595; nanos<53> PMID:1423595; nanos<L7> PMID:2636137; 2 more
- Psc (Posterior sex combs): Psc<hs.PS> PMID:8313990
- CTCF (CTCF): CTCF<GE24185> (adult stage, maternal effect) PMID:30021792; CTCF<KO> (adult stage, maternal effect) PMID:30021792; CTCF<KO> (adult stage) PMID:30021792; 1 more
- polo (polo): polo<DD5> PMID:8913753; polo<DD2> PMID:8913753; polo<DD6> PMID:8913753
- fj (four-jointed): fj<p1> PMID:11112323
- esg (escargot): esg<L4> PMID:26222315
- dhm (dark hairy margins): dhm<1>
- br (broad): br<rbp-2>
- Myb (Myb oncogene-like): Myb<1> PMID:12834870; Myb<2> PMID:11807028; Myb<2> PMID:12834870
- tws (twins): tws<02414> (maternal effect) PMID:8978055
- trk (trunk): trk<1> PMID:7590233
- drd (drop dead): drd<2> PMID:8494644
- btz (barentsz): btz<1> PMID:11782316
- jing (jing): jing<47H6> (somatic clone) PMID:16510782; jing<22F3> (somatic clone) PMID:16510782
- Hmgs (HMG Coenzyme A synthase): Hmgs<06214> (dorsal, maternal effect, posterior) PMID:8978055
- Scotched-eye (Scotched eye): Scotched-eye<2> (female)
- bcd (bicoid): bcd<RD1> (maternal effect) PMID:1975239; bcd<6> PMID:28305978
- ovl (ovaless): ovl<1> (female)
- rp (rotated penis): rp<1>
